TGA6 (AT3G12250) (part 3 of 4)
Arabidopsis thaliana, AGRIS AtRegNet

DAP-seq targets, PMID 27203113, continued:
AT4G11911, AT4G11940, AT4G11950, AT4G11970, AT4G11990, AT4G12005, AT4G12050, AT4G12100, AT4G12115, AT4G12170, AT4G12240, AT4G12290, AT4G12370, AT4G12410, AT4G12580, AT4G12617, AT4G12650, AT4G12690, AT4G12700, AT4G12735, AT4G12780, AT4G12790, AT4G12830, AT4G12915, AT4G12980,
AT4G13010, AT4G13030, AT4G13100, AT4G13150, AT4G13180, AT4G13400, AT4G13470, AT4G13490, AT4G13500, AT4G13530, AT4G13575, AT4G13615, AT4G13710, AT4G13730, AT4G13780, AT4G13840, AT4G13885, AT4G13970, AT4G13992, AT4G14000, AT4G14020, AT4G14050, AT4G14060, AT4G14120, AT4G14145,
AT4G14165, AT4G14230, AT4G14260, AT4G14272, AT4G14280, AT4G14345, AT4G14390, AT4G14403, AT4G14460, AT4G14500, AT4G14600, AT4G14610, AT4G14615, AT4G14620, AT4G14622, AT4G14695, AT4G14720, AT4G14819, AT4G14900, AT4G14905, AT4G14980, AT4G15020, AT4G15040, AT4G15061, AT4G15120,
AT4G15260, AT4G15270, AT4G15390, AT4G15430, AT4G15520, AT4G15563, AT4G15610, AT4G15620, AT4G15650, AT4G15660, AT4G15700, AT4G15710, AT4G15715, AT4G15720, AT4G15740, AT4G15755, AT4G15770, AT4G15840, AT4G15890, AT4G15953, AT4G15955, AT4G15970, AT4G16030, AT4G16060, AT4G16140,
AT4G16165, AT4G16190, AT4G16230, AT4G16260, AT4G16270, AT4G16330, AT4G16380, AT4G16400, AT4G16410, AT4G16430, AT4G16447, AT4G16451, AT4G16460, AT4G16500, AT4G16510, AT4G16540, AT4G16550, AT4G16630, AT4G16640, AT4G16670, AT4G16695, AT4G16745, AT4G16750, AT4G16790, AT4G16807,
AT4G16810, AT4G16835, AT4G16855, AT4G16870, AT4G16935, AT4G17000, AT4G17140, AT4G17150, AT4G17215, AT4G17270, AT4G17280, AT4G17310, AT4G17350, AT4G17420, AT4G17440, AT4G17470, AT4G17565, AT4G17620, AT4G17650, AT4G17670, AT4G17690, AT4G17700, AT4G17780, AT4G17800, AT4G17810,
AT4G17830, AT4G17840, AT4G17900, AT4G17910, AT4G17915, AT4G17975, AT4G18000, AT4G18090, AT4G18150, AT4G18205, AT4G18250, AT4G18255, AT4G18260, AT4G18300, AT4G18340, AT4G18490, AT4G18501, AT4G18570, AT4G18580, AT4G18596, AT4G18820, AT4G18860, AT4G18870, AT4G18920, AT4G18940,
AT4G18950, AT4G18970, AT4G19010, AT4G19110, AT4G19112, AT4G19130, AT4G19140, AT4G19150, AT4G19160, AT4G19220, AT4G19239, AT4G19420, AT4G19430, AT4G19470, AT4G19500, AT4G19530, AT4G19570, AT4G19610, AT4G19730, AT4G19750, AT4G19760, AT4G19800, AT4G19829, AT4G19830, AT4G19860,
AT4G19865, AT4G19880, AT4G19902, AT4G19925, AT4G19970, AT4G19980, AT4G20040, AT4G20080, AT4G20190, AT4G20200, AT4G20220, AT4G20230, AT4G20250, AT4G20310, AT4G20350, AT4G20700, AT4G20730, AT4G20760, AT4G20830, AT4G20840, AT4G20860, AT4G21010, AT4G21060, AT4G21240, AT4G21260,
AT4G21300, AT4G21360, AT4G21366, AT4G21437, AT4G21445, AT4G21460, AT4G21500, AT4G21570, AT4G21650, AT4G21745, AT4G21820, AT4G21890, AT4G21902, AT4G21903, AT4G21920, AT4G21926, AT4G21950, AT4G22000, AT4G22050, AT4G22065, AT4G22110, AT4G22170, AT4G22190, AT4G22230, AT4G22233,
AT4G22250, AT4G22265, AT4G22285, AT4G22290, AT4G22370, AT4G22390, AT4G22440, AT4G22490, AT4G22530, AT4G22545, AT4G22560, AT4G22592, AT4G22620, AT4G22630, AT4G22730, AT4G22770, AT4G22800, AT4G22810, AT4G22820, AT4G22860, AT4G22870, AT4G22960, AT4G22980, AT4G22990, AT4G23000,
AT4G23030, AT4G23040, AT4G23050, AT4G23090, AT4G23103, AT4G23120, AT4G23364, AT4G23440, AT4G23493, AT4G23500, AT4G23510, AT4G23530, AT4G23540, AT4G23580, AT4G23590, AT4G23620, AT4G23670, AT4G23680, AT4G23840, AT4G23880, AT4G23882, AT4G24015, AT4G24050, AT4G24060, AT4G24100,
AT4G24110, AT4G24130, AT4G24140, AT4G24160, AT4G24265, AT4G24380, AT4G24420, AT4G24440, AT4G24530, AT4G24550, AT4G24590, AT4G24600, AT4G24610, AT4G24630, AT4G24780, AT4G24830, AT4G24910, AT4G25040, AT4G25170, AT4G25180, AT4G25260, AT4G25280, AT4G25330, AT4G25400, AT4G25410,
AT4G25580, AT4G25620, AT4G25690, AT4G25830, AT4G25835, AT4G25870, AT4G25940, AT4G26030, AT4G26040, AT4G26095, AT4G26120, AT4G26130, AT4G26210, AT4G26255, AT4G26288, AT4G26310, AT4G26340, AT4G26385, AT4G26400, AT4G26450, AT4G26480, AT4G26483, AT4G26540, AT4G26542, AT4G26600,
AT4G26630, AT4G26680, AT4G26701, AT4G26710, AT4G26810, AT4G26820, AT4G26870, AT4G26880, AT4G26950, AT4G26960, AT4G26980, AT4G27050, AT4G27100, AT4G27190, AT4G27210, AT4G27220, AT4G27250, AT4G27360, AT4G27400, AT4G27435, AT4G27450, AT4G27480, AT4G27590, AT4G27652, AT4G27654,
AT4G27660, AT4G27740, AT4G27790, AT4G27840, AT4G27850, AT4G27852, AT4G27900, AT4G27980, AT4G28000, AT4G28030, AT4G28100, AT4G28170, AT4G28290, AT4G28310, AT4G28330, AT4G28340, AT4G28380, AT4G28400, AT4G28405, AT4G28420, AT4G28480, AT4G28550, AT4G28570, AT4G28690, AT4G28703,
AT4G28706, AT4G28780, AT4G28790, AT4G28800, AT4G28815, AT4G28830, AT4G28840, AT4G28890, AT4G28940, AT4G29000, AT4G29030, AT4G29050, AT4G29090, AT4G29100, AT4G29110, AT4G29200, AT4G29240, AT4G29260, AT4G29370, AT4G29400, AT4G29420, AT4G29440, AT4G29450, AT4G29520, AT4G29560,
AT4G29570, AT4G29580, AT4G29590, AT4G29600, AT4G29610, AT4G29640, AT4G29650, AT4G29850, AT4G29905, AT4G29930, AT4G29950, AT4G29970, AT4G29980, AT4G30020, AT4G30040, AT4G30050, AT4G30060, AT4G30100, AT4G30150, AT4G30170, AT4G30240, AT4G30250, AT4G30260, AT4G30320, AT4G30350,
AT4G30400, AT4G30410, AT4G30490, AT4G30750, AT4G30760, AT4G30790, AT4G30900, AT4G30970, AT4G30993, AT4G31020, AT4G31060, AT4G31070, AT4G31080, AT4G31115, AT4G31170, AT4G31230, AT4G31290, AT4G31310, AT4G31320, AT4G31330, AT4G31340, AT4G31398, AT4G31440, AT4G31510, AT4G31615,
AT4G31620, AT4G31630, AT4G31640, AT4G31650, AT4G31660, AT4G31695, AT4G31790, AT4G31805, AT4G31875, AT4G31890, AT4G31985, AT4G32030, AT4G32285, AT4G32290, AT4G32295, AT4G32360, AT4G32378, AT4G32380, AT4G32390, AT4G32440, AT4G32480, AT4G32510, AT4G32700, AT4G32760, AT4G32800,
AT4G32860, AT4G32900, AT4G32910, AT4G32950, AT4G32960, AT4G33040, AT4G33060, AT4G33145, AT4G33150, AT4G33160, AT4G33170, AT4G33180, AT4G33230, AT4G33290, AT4G33420, AT4G33467, AT4G33480, AT4G33490, AT4G33550, AT4G33590, AT4G33640, AT4G33670, AT4G33700, AT4G33760, AT4G33770,
AT4G33820, AT4G33850, AT4G33860, AT4G33865, AT4G33905, AT4G33980, AT4G33985, AT4G34180, AT4G34215, AT4G34310, AT4G34320, AT4G34480, AT4G34560, AT4G34588, AT4G34600, AT4G34630, AT4G34670, AT4G34730, AT4G34750, AT4G34770, AT4G34920, AT4G34930, AT4G34950, AT4G35070, AT4G35080,
AT4G35110, AT4G35130, AT4G35160, AT4G35170, AT4G35220, AT4G35270, AT4G35370, AT4G35380, AT4G35430, AT4G35510, AT4G35610, AT4G35670, AT4G35720, AT4G35905, AT4G35910, AT4G35980, AT4G36000, AT4G36010, AT4G36052, AT4G36080, AT4G36170, AT4G36180, AT4G36195, AT4G36230, AT4G36270,
AT4G36370, AT4G36460, AT4G36500, AT4G36515, AT4G36550, AT4G36560, AT4G36600, AT4G36610, AT4G36635, AT4G36790, AT4G36820, AT4G36850, AT4G36860, AT4G36925, AT4G36980, AT4G36988, AT4G37030, AT4G37080, AT4G37210, AT4G37235, AT4G37240, AT4G37295, AT4G37420, AT4G37445, AT4G37480,
AT4G37510, AT4G37520, AT4G37682, AT4G37705, AT4G37710, AT4G37810, AT4G37820, AT4G37860, AT4G37895, AT4G38030, AT4G38040, AT4G38070, AT4G38200, AT4G38225, AT4G38280, AT4G38310, AT4G38330, AT4G38340, AT4G38401, AT4G38405, AT4G38480, AT4G38490, AT4G38552, AT4G38670, AT4G38810,
AT4G38890, AT4G38900, AT4G39020, AT4G39130, AT4G39140, AT4G39170, AT4G39290, AT4G39360, AT4G39404, AT4G39420, AT4G39470, AT4G39550, AT4G39570, AT4G39700, AT4G39720, AT4G39753, AT4G39756, AT4G39780, AT4G39795, AT4G39838, AT4G39860, AT4G39880, AT4G39900, AT4G39970, AT4G39985,
AT4G40000, AT4G40011, AT4G40050, AT5G01030, AT5G01050, AT5G01070, AT5G01080, AT5G01170, AT5G01200, AT5G01210, AT5G01215, AT5G01260, AT5G01280, AT5G01300, AT5G01320, AT5G01350, AT5G01380, AT5G01470, AT5G01480, AT5G01542, AT5G01570, AT5G01595, AT5G01740, AT5G01760, AT5G01790,
AT5G01880, AT5G01940, AT5G01950, AT5G01970, AT5G02000, AT5G02025, AT5G02060, AT5G02090, AT5G02160, AT5G02435, AT5G02450, AT5G02502, AT5G02510, AT5G02520, AT5G02530, AT5G02550, AT5G02570, AT5G02580, AT5G02640, AT5G02690, AT5G02811, AT5G02860, AT5G02870, AT5G02990, AT5G03000,
AT5G03050, AT5G03100, AT5G03140, AT5G03220, AT5G03230, AT5G03250, AT5G03285, AT5G03310, AT5G03330, AT5G03350, AT5G03360, AT5G03370, AT5G03380, AT5G03400, AT5G03430, AT5G03435, AT5G03480, AT5G03495, AT5G03510, AT5G03545, AT5G03560, AT5G03590, AT5G03660, AT5G03700, AT5G03750,
AT5G03820, AT5G03858, AT5G03905, AT5G03970, AT5G03990, AT5G04000, AT5G04020, AT5G04050, AT5G04090, AT5G04250, AT5G04270, AT5G04310, AT5G04347, AT5G04420, AT5G04440, AT5G04460, AT5G04480, AT5G04500, AT5G04680, AT5G04730, AT5G04760, AT5G04960, AT5G04970, AT5G04980, AT5G05025,
AT5G05060, AT5G05100, AT5G05140, AT5G05180, AT5G05220, AT5G05230, AT5G05250, AT5G05280, AT5G05282, AT5G05300, AT5G05320, AT5G05330, AT5G05350, AT5G05360, AT5G05435, AT5G05480, AT5G05550, AT5G05598, AT5G05600, AT5G05640, AT5G05657, AT5G05710, AT5G05750, AT5G05790, AT5G06110,
AT5G06120, AT5G06180, AT5G06220, AT5G06270, AT5G06330, AT5G06360, AT5G06430, AT5G06470, AT5G06490, AT5G06520, AT5G06570, AT5G06580, AT5G06610, AT5G06630, AT5G06670, AT5G06700, AT5G06750, AT5G06980, AT5G06990, AT5G07020, AT5G07040, AT5G07090, AT5G07150, AT5G07170, AT5G07215,
AT5G07260, AT5G07400, AT5G07580, AT5G07600, AT5G07610, AT5G07640, AT5G07685, AT5G07860, AT5G07870, AT5G07940, AT5G07970, AT5G07980, AT5G08090, AT5G08139, AT5G08230, AT5G08240, AT5G08270, AT5G08340, AT5G08350, AT5G08390, AT5G08391, AT5G08400, AT5G08440, AT5G08480, AT5G08505,
AT5G08540, AT5G08565, AT5G08600, AT5G08630, AT5G08670, AT5G09225, AT5G09280, AT5G09345, AT5G09370, AT5G09445, AT5G09450, AT5G09460, AT5G09461, AT5G09462, AT5G09463, AT5G09560, AT5G09620, AT5G09720, AT5G09760, AT5G09800, AT5G09830, AT5G09840, AT5G09890, AT5G09960, AT5G09975,
AT5G10040, AT5G10060, AT5G10070, AT5G10110, AT5G10150, AT5G10278, AT5G10320, AT5G10340, AT5G10420, AT5G10560, AT5G10580, AT5G10590, AT5G10620, AT5G10630, AT5G10650, AT5G10750, AT5G10760, AT5G10820, AT5G10830, AT5G10960, AT5G10980, AT5G10990, AT5G11010, AT5G11070, AT5G11090,
AT5G11240, AT5G11242, AT5G11310, AT5G11350, AT5G11400, AT5G11416, AT5G11460, AT5G11550, AT5G11570, AT5G11600, AT5G11700, AT5G11710, AT5G11840, AT5G11870, AT5G11930, AT5G11940, AT5G11960, AT5G11990, AT5G12000, AT5G12060, AT5G12085, AT5G12400, AT5G12850, AT5G12920, AT5G12950,
AT5G13250, AT5G13260, AT5G13360, AT5G13470, AT5G13500, AT5G13548, AT5G13655, AT5G13760, AT5G13830, AT5G13900, AT5G13940, AT5G14011, AT5G14080, AT5G14120, AT5G14130, AT5G14140, AT5G14240, AT5G14280, AT5G14370, AT5G14390, AT5G14460, AT5G14470, AT5G14530, AT5G14580, AT5G14650,
AT5G14690, AT5G14720, AT5G14730, AT5G14850, AT5G14980, AT5G15000, AT5G15040, AT5G15110, AT5G15120, AT5G15140, AT5G15220, AT5G15340, AT5G15360, AT5G15390, AT5G15500, AT5G15510, AT5G15660, AT5G15670, AT5G15680, AT5G15690, AT5G15790, AT5G15820, AT5G15870, AT5G15995, AT5G16060,
AT5G16090, AT5G16110, AT5G16120, AT5G16140, AT5G16170, AT5G16230, AT5G16240, AT5G16285, AT5G16330, AT5G16340, AT5G16350, AT5G16375, AT5G16410, AT5G16430, AT5G16520, AT5G16610, AT5G16700, AT5G16740, AT5G16870, AT5G16900, AT5G16980, AT5G17000, AT5G17070, AT5G17073, AT5G17080,
AT5G17090, AT5G17100, AT5G17280, AT5G17350, AT5G17410, AT5G17440, AT5G17460, AT5G17540, AT5G17590, AT5G17660, AT5G17670, AT5G17700, AT5G17730, AT5G17750, AT5G17760, AT5G17795, AT5G17820, AT5G17840, AT5G17847, AT5G17960, AT5G18140, AT5G18200, AT5G18202, AT5G18230, AT5G18310,
AT5G18320, AT5G18340, AT5G18350, AT5G18362, AT5G18420, AT5G18450, AT5G18510, AT5G18540, AT5G18610, AT5G18650, AT5G18740, AT5G18800, AT5G18840, AT5G18850, AT5G18910, AT5G18940, AT5G18980, AT5G19060, AT5G19070, AT5G19090, AT5G19110, AT5G19120, AT5G19150, AT5G19170, AT5G19250,
AT5G19257, AT5G19340, AT5G19350, AT5G19390, AT5G19500, AT5G19510, AT5G19570, AT5G19580, AT5G19630, AT5G19640, AT5G19680, AT5G19730, AT5G19870, AT5G19880, AT5G19890, AT5G19950, AT5G20080, AT5G20090, AT5G20190, AT5G20200, AT5G20390, AT5G20450, AT5G20550, AT5G20560, AT5G20670,
AT5G20740, AT5G20760, AT5G20770, AT5G20790, AT5G20860, AT5G20885, AT5G20970, AT5G21100, AT5G21130, AT5G21222, AT5G21280, AT5G21940, AT5G22050, AT5G22070, AT5G22090, AT5G22140, AT5G22150, AT5G22160, AT5G22180, AT5G22200, AT5G22210, AT5G22270, AT5G22355, AT5G22390, AT5G22400,
AT5G22450, AT5G22460, AT5G22470, AT5G22490, AT5G22530, AT5G22555, AT5G22560, AT5G22580, AT5G22590, AT5G22608, AT5G22700, AT5G22760, AT5G22780, AT5G22792, AT5G22794, AT5G22810, AT5G22840, AT5G22960, AT5G23100, AT5G23110, AT5G23155, AT5G23160, AT5G23170, AT5G23180, AT5G23250,
AT5G23350, AT5G23360, AT5G23390, AT5G23400, AT5G23405, AT5G23460, AT5G23470, AT5G23490, AT5G23520, AT5G23590, AT5G23640, AT5G23650, AT5G23665, AT5G23750, AT5G23760, AT5G23890, AT5G23900, AT5G23910, AT5G23930, AT5G23950, AT5G24040, AT5G24050, AT5G24060, AT5G24155, AT5G24165,
AT5G24206, AT5G24210, AT5G24318, AT5G24350, AT5G24370, AT5G24430, AT5G24450, AT5G24480, AT5G24490, AT5G24580, AT5G24690, AT5G24735, AT5G24790, AT5G24810, AT5G24840, AT5G24870, AT5G24879, AT5G24890, AT5G24915, AT5G25030, AT5G25040, AT5G25080, AT5G25102, AT5G25210, AT5G25280,
AT5G25290, AT5G25300, AT5G25310, AT5G25320, AT5G25340, AT5G25425, AT5G25440, AT5G25490, AT5G25500, AT5G25530, AT5G25550, AT5G25570, AT5G25752, AT5G25840, AT5G25850, AT5G25930, AT5G26060, AT5G26090, AT5G26114, AT5G26160, AT5G26233, AT5G26290, AT5G26345, AT5G26350, AT5G26582,
AT5G26620, AT5G26630, AT5G26673, AT5G26710, AT5G26720, AT5G26730, AT5G26775, AT5G26810, AT5G26990, AT5G27010, AT5G27020, AT5G27095, AT5G27260, AT5G27300, AT5G27345, AT5G27460, AT5G27470, AT5G27500, AT5G27690, AT5G27760, AT5G27800, AT5G27870, AT5G27880, AT5G27890, AT5G27900,
AT5G27902, AT5G27920, AT5G27925, AT5G27930, AT5G27944, AT5G27947, AT5G27950, AT5G27970, AT5G28056, AT5G28060, AT5G28141, AT5G28145, AT5G28150, AT5G28160, AT5G28190, AT5G28200, AT5G28235, AT5G28237, AT5G28240, AT5G28250, AT5G28280, AT5G28285, AT5G28287, AT5G28300, AT5G28410,
AT5G28463, AT5G28469, AT5G28470, AT5G28495, AT5G28520, AT5G28545, AT5G28580, AT5G28620, AT5G28635, AT5G28672, AT5G28675, AT5G28692, AT5G28730, AT5G28821, AT5G28823, AT5G28850, AT5G28870, AT5G28900, AT5G28920, AT5G28926, AT5G28927, AT5G28928, AT5G29020, AT5G29028, AT5G29029,
AT5G29591, AT5G29624, AT5G30060, AT5G30410, AT5G30428, AT5G30852, AT5G31314, AT5G31702, AT5G31804, AT5G31821, AT5G31923, AT5G32089, AT5G32136, AT5G32345, AT5G32440, AT5G32470, AT5G32471, AT5G32702, AT5G32925, AT5G33000, AT5G33050, AT5G33075, AT5G33150, AT5G33253, AT5G33285,
AT5G33402, AT5G33410, AT5G33441, AT5G33442, AT5G34770, AT5G34833, AT5G34849, AT5G34854, AT5G34860, AT5G34920, AT5G34930, AT5G35023, AT5G35073, AT5G35076, AT5G35100, AT5G35116, AT5G35160, AT5G35180, AT5G35200, AT5G35280, AT5G35331, AT5G35336, AT5G35375, AT5G35413, AT5G35425,
AT5G35526, AT5G35530, AT5G35555, AT5G35580, AT5G35601, AT5G35660, AT5G35680, AT5G35690, AT5G35698, AT5G35710, AT5G35735, AT5G35756, AT5G35760, AT5G35777, AT5G35860, AT5G35910, AT5G35935, AT5G35960, AT5G35965, AT5G36160, AT5G36200, AT5G36210, AT5G36260, AT5G36293, AT5G36900,
AT5G36903, AT5G36930, AT5G36935, AT5G36990, AT5G37040, AT5G37120, AT5G37140, AT5G37170, AT5G37175, AT5G37240, AT5G37250, AT5G37310, AT5G37350, AT5G37380, AT5G37430, AT5G37440, AT5G37445, AT5G37460, AT5G37470, AT5G37473, AT5G37490, AT5G37540, AT5G37550, AT5G37560, AT5G37590,
AT5G37610, AT5G37690, AT5G37710, AT5G37750, AT5G37760, AT5G37795, AT5G37840, AT5G37910, AT5G37950, AT5G37980, AT5G37990, AT5G38000, AT5G38050, AT5G38090, AT5G38170, AT5G38195, AT5G38197, AT5G38200, AT5G38240, AT5G38270, AT5G38290, AT5G38310, AT5G38314, AT5G38440, AT5G38460,
AT5G38500, AT5G38520, AT5G38540, AT5G38550, AT5G38565, AT5G38570, AT5G38650, AT5G38670, AT5G38710, AT5G38720, AT5G38790, AT5G38830, AT5G38910, AT5G39000, AT5G39030, AT5G39095, AT5G39120, AT5G39205, AT5G39240, AT5G39250, AT5G39330, AT5G39350, AT5G39450, AT5G39480, AT5G39490,
AT5G39535, AT5G39560, AT5G39570, AT5G39600, AT5G39730, AT5G39770, AT5G39790, AT5G39850, AT5G39861, AT5G39880, AT5G39890, AT5G39920, AT5G39960, AT5G39970, AT5G40050, AT5G40140, AT5G40290, AT5G40316, AT5G40320, AT5G40348, AT5G40450, AT5G40460, AT5G40470, AT5G40490, AT5G40510,
AT5G40520, AT5G40620, AT5G40630, AT5G40660, AT5G40670, AT5G40690, AT5G40720, AT5G40790, AT5G40800, AT5G40920, AT5G41050, AT5G41060, AT5G41071, AT5G41130, AT5G41170, AT5G41190, AT5G41310, AT5G41320, AT5G41400, AT5G41420, AT5G41460, AT5G41491, AT5G41530, AT5G41550, AT5G41580,
AT5G41650, AT5G41761, AT5G41800, AT5G41810, AT5G41835, AT5G41850, AT5G41890, AT5G41900, AT5G41970, AT5G41980, AT5G41992, AT5G42070, AT5G42092, AT5G42110, AT5G42120, AT5G42200, AT5G42223, AT5G42250, AT5G42280, AT5G42320, AT5G42500, AT5G42510, AT5G42530, AT5G42570, AT5G42610,
AT5G42640, AT5G42660, AT5G42677, AT5G42740, AT5G42760, AT5G42930, AT5G43000, AT5G43020, AT5G43066, AT5G43150, AT5G43190, AT5G43196, AT5G43211, AT5G43260, AT5G43540, AT5G43590, AT5G43745, AT5G43770, AT5G43820, AT5G43830, AT5G43870, AT5G43910, AT5G44005, AT5G44010, AT5G44020,
AT5G44040, AT5G44060, AT5G44080, AT5G44090, AT5G44250, AT5G44255, AT5G44260, AT5G44265, AT5G44330, AT5G44360, AT5G44375, AT5G44390, AT5G44400, AT5G44410, AT5G44417, AT5G44440, AT5G44520, AT5G44568, AT5G44569, AT5G44570, AT5G44760, AT5G44860, AT5G44925, AT5G44990, AT5G45116,
AT5G45120, AT5G45180, AT5G45190, AT5G45200, AT5G45230, AT5G45275, AT5G45320, AT5G45440, AT5G45472, AT5G45475, AT5G45520, AT5G45630, AT5G45640, AT5G45650, AT5G45660, AT5G45690, AT5G45745, AT5G45790, AT5G45840, AT5G45850, AT5G45880, AT5G45905, AT5G45950, AT5G46000, AT5G46010,
AT5G46025, AT5G46040, AT5G46115, AT5G46130, AT5G46170, AT5G46230, AT5G46260, AT5G46295, AT5G46320, AT5G46390, AT5G46560, AT5G46595, AT5G46630, AT5G46680, AT5G46730, AT5G46874, AT5G46875, AT5G46890, AT5G46915, AT5G46920, AT5G46980, AT5G47030, AT5G47050, AT5G47060, AT5G47180,
AT5G47225, AT5G47250, AT5G47290, AT5G47300, AT5G47360, AT5G47420, AT5G47440, AT5G47455, AT5G47460, AT5G47510, AT5G47530, AT5G47550, AT5G47590, AT5G47660, AT5G47690, AT5G47818, AT5G47830, AT5G48110, AT5G48130, AT5G48140, AT5G48270, AT5G48320, AT5G48360, AT5G48412, AT5G48430,
AT5G48500, AT5G48530, AT5G48550, AT5G48675, AT5G48700, AT5G48710, AT5G48830, AT5G48900, AT5G49050, AT5G49100, AT5G49120, AT5G49130, AT5G49140, AT5G49180, AT5G49220, AT5G49280, AT5G49320, AT5G49350, AT5G49370, AT5G49400, AT5G49440, AT5G49470, AT5G49525, AT5G49560, AT5G49665,
AT5G49680, AT5G49690, AT5G49700, AT5G49710, AT5G49750, AT5G49840, AT5G49850, AT5G49860, AT5G49950, AT5G49990, AT5G50030, AT5G50040, AT5G50050, AT5G50111, AT5G50115, AT5G50120, AT5G50140, AT5G50150, AT5G50175, AT5G50345, AT5G50420, AT5G50460, AT5G50760, AT5G50780, AT5G50830,
AT5G50840, AT5G50910, AT5G51110, AT5G51150, AT5G51190, AT5G51250, AT5G51260, AT5G51270, AT5G51280, AT5G51310, AT5G51370, AT5G51380, AT5G51390, AT5G51490, AT5G51500, AT5G51530, AT5G51560, AT5G51590, AT5G51650, AT5G51670, AT5G51680, AT5G51770, AT5G51790, AT5G51830, AT5G51910,
AT5G51980, AT5G52065, AT5G52130, AT5G52145, AT5G52150, AT5G52180, AT5G52220, AT5G52390, AT5G52410, AT5G52430, AT5G52500, AT5G52530, AT5G52540, AT5G52547, AT5G52605, AT5G52610, AT5G52740, AT5G52760, AT5G52882, AT5G52960, AT5G53010, AT5G53048, AT5G53110, AT5G53135, AT5G53220,
AT5G53230, AT5G53240, AT5G53270, AT5G53330, AT5G53340, AT5G53360, AT5G53380, AT5G53440, AT5G53486, AT5G53490, AT5G53500, AT5G53588, AT5G53590, AT5G53635, AT5G53750, AT5G53780, AT5G53830, AT5G53840, AT5G53850, AT5G53930, AT5G53940, AT5G54040, AT5G54145, AT5G54148, AT5G54165,
AT5G54300, AT5G54320, AT5G54365, AT5G54520, AT5G54530, AT5G54540, AT5G54550, AT5G54560, AT5G54620, AT5G54700, AT5G54760, AT5G54830, AT5G54860, AT5G54865, AT5G54890, AT5G54910, AT5G54920, AT5G54980, AT5G54990, AT5G55040, AT5G55045, AT5G55050, AT5G55100, AT5G55110, AT5G55132,
AT5G55135, AT5G55180, AT5G55290, AT5G55420, AT5G55560, AT5G55570, AT5G55580, AT5G55610, AT5G55670, AT5G55770, AT5G55855, AT5G55950, AT5G55970, AT5G56020, AT5G56040, AT5G56050, AT5G56120, AT5G56140, AT5G56200, AT5G56350, AT5G56452, AT5G56460, AT5G56560, AT5G56690, AT5G56800,
AT5G56960, AT5G56975, AT5G57010, AT5G57040, AT5G57070, AT5G57100, AT5G57123, AT5G57210, AT5G57400, AT5G57500, AT5G57510, AT5G57567, AT5G57610, AT5G57625, AT5G57655, AT5G57700, AT5G57785, AT5G57950, AT5G58090, AT5G58100, AT5G58110, AT5G58160, AT5G58280, AT5G58400, AT5G58410,
AT5G58420, AT5G58570, AT5G58575, AT5G58620, AT5G58680, AT5G58750, AT5G58800, AT5G58810, AT5G58820, AT5G58830, AT5G58840, AT5G58900, AT5G58930, AT5G58980, AT5G59050, AT5G59070, AT5G59100, AT5G59130, AT5G59190, AT5G59210, AT5G59230, AT5G59350, AT5G59700, AT5G59740, AT5G59760,
AT5G59770, AT5G59840, AT5G59940, AT5G59960, AT5G59970, AT5G59990, AT5G60010, AT5G60022, AT5G60050, AT5G60080, AT5G60130, AT5G60140, AT5G60142, AT5G60160, AT5G60170, AT5G60190, AT5G60250, AT5G60260, AT5G60430, AT5G60460, AT5G60470, AT5G60520, AT5G60630, AT5G60680, AT5G60700,
AT5G60710, AT5G61040, AT5G61050, AT5G61100, AT5G61180, AT5G61190, AT5G61200, AT5G61290, AT5G61340, AT5G61400, AT5G61510, AT5G61560, AT5G61590, AT5G61670, AT5G61820, AT5G61865, AT5G61990, AT5G61997, AT5G62080, AT5G62420, AT5G62570, AT5G62580, AT5G62620, AT5G62720, AT5G62750,
AT5G62760, AT5G62770, AT5G62780, AT5G62820, AT5G62840, AT5G62865, AT5G62890, AT5G62950, AT5G63060, AT5G63080, AT5G63087, AT5G63100, AT5G63130, AT5G63150, AT5G63190, AT5G63270, AT5G63300, AT5G63350, AT5G63380, AT5G63390, AT5G63490, AT5G63520, AT5G63680, AT5G63740, AT5G63820,
AT5G63830, AT5G63905, AT5G63941, AT5G64030, AT5G64090, AT5G64100, AT5G64180, AT5G64230, AT5G64250, AT5G64341, AT5G64342, AT5G64343, AT5G64401, AT5G64420, AT5G64430, AT5G64480, AT5G64490, AT5G64550, AT5G64552, AT5G64572, AT5G64640, AT5G64650, AT5G64710, AT5G64850, AT5G64910,
AT5G64970, AT5G64980, AT5G65040, AT5G65100, AT5G65130, AT5G65170, AT5G65207, AT5G65250, AT5G65260, AT5G65300, AT5G65305, AT5G65320, AT5G65340, AT5G65370, AT5G65380, AT5G65440, AT5G65445, AT5G65470, AT5G65535, AT5G65550, AT5G65580, AT5G65650, AT5G65660, AT5G65820, AT5G65900,
AT5G65925, AT5G66050, AT5G66053, AT5G66080, AT5G66120, AT5G66220, AT5G66260, AT5G66330, AT5G66370, AT5G66430, AT5G66470, AT5G66480, AT5G66540, AT5G66558, AT5G66600, AT5G66607, AT5G66650, AT5G66720, AT5G66740, AT5G66770, AT5G66780, AT5G66790, AT5G66810, AT5G66815, AT5G66816,
AT5G66840, AT5G66860, AT5G66910, AT5G66940, AT5G67010, AT5G67020, AT5G67130, AT5G67140, AT5G67200, AT5G67220, AT5G67290, AT5G67350, AT5G67385, AT5G67410, AT5G67411, AT5G67430, AT5G67620, AT5G67630, AT5G67640, AT5MAT, ATA1, ATAF1, ATAF2, ATARCA, ATARD2,
AtATG18a, ATATH8, ATAUX2-11, ATB' ALPHA, ATB' BETA, ATBETAFRUCT4, ATBRXL2, ATC, AtCaN2, ATCES1, ATCHR12, ATCHX1, ATCHX13, ATCHX7, ATCHX8, ATCSA-1, ATCSLA15, ATCSLB05, ATCTH, ATE1, ATE2F2, ATERDJ3B, ATG13, ATG18H, ATG2,
ATG3, ATG8B, ATG8E, ATG8F, ATG8G, ATG8H, ATGSTF13, ATHAL3B, ATHB-15, AtHB23, ATHM2, ATIM, AtIPCS1, ATJ1, ATK1, ATK2, ATK3, ATK4, AtkdsA1, ATL15, ATL2, ATL5, ATL63, ATL9, ATLIG4,
ATLP-1, ATM, ATMIN7, ATMPK8, ATMS1, AtMT4a, AtMYB103, ATMYC1, ATPMEPCRB, ATPMEPCRC, ATPMEPCRD, AtPOT1a, AtPOT1b, ATPP2-B3, ATPXG2, ATRER1A, ATRER1C1, ATRX, AtRZ-1b, ATS, ATS1, ATS2, ATS3, AtS40-3, ATS9,
ATSDI1, ATSIK, ATSPO11-1, ATSRL1, ATSYP24, ATSYTF, ATTPPA, ATU2AF65A, AtVEX1, ATXR2, ATXR6, ATXRCC1, ATZW10, AUF1, AUF2, AUG1, AUG5, AUG6, AUR2, AUX1, AVP1, AXR3, AXS1, AZG1, B ALPHA,
B120, B70, B73, BAC2, BAG2, BAG7, BAK1, BAM1, BAM2, BAM4, BAM6, BAP1, BAP2, BARD1, BAS1, BASL, BAT1, BBD1, BBM, BBX10, BBX12, BBX14, BBX15, BBX21, BBX27,
BBX28, BBX29, BBX32, BBX9, BCAT3, BCCP2, BCP1, BDG1, BEE1, BEE2, BEL1, BEL10, BEN1, BES1, BET9, BETA-OHASE 1, BETA-OHASE 2, BETA-VPE, BETAG4, BFN1, BG1, BG3, BGAL1, BGAL14, BGAL16,
BGAL4, BGAL5, BGAL7, BGAL8, BGLU16, BGLU17, BGLU22, BGLU28, BGLU31, BGLU32, BGLU33, BGLU4, BGLU40, BGLU42, BGLU43, BG_PPAP, bHLH071, bHLH093, BHLH101, bHLH115, BHLH32, bHLH39, BHLH92, BIG, BIK1,
BIN4, BIOF, BIP1, BIP2, BIP3, BKI1, BLH2, BLH3, BLH4, BLH5, BLH8, BLOS2, BMY2, BMY3, BNQ2, BNS, BOA, BON1, BOP1, BOP2, BOR4, BPA1, BPC3, BPC6, BPEp,
BPG2, BPM1, BPM6, BR6OX2, BRC1, BRG1, BRG3, BRI1, BRU6, BRX, BRX-LIKE3, BRXL1, BRXL4, BSK10, BSK11, BSK2, BSK3, BST1, BSU1, BT1, BT2, BT4, BTI1, BTI2, BTI3,
BTR1L, BTS, BUB3.1, BUD2, BXL2, BXL3, bZIP2, BZIP25, BZIP27, bZIP3, bZIP42, bZIP44, BZIP49, bZIP52, BZIP53, BZIP60, BZIP61, bZIP68, c-NAD-MDH1, C/VIF1, C2, CA1, CAC2, CAD5, CAD6,
CAF1, CAF1a, CAF1b, CAK1AT, CALS1, CALS5, CAM1, CAM3, CAM7, CAM8, CAND1, Cand6, Cand7, CARA, CARB, CASP2, CAT1, CAT2, CAT3, CAT4, CAT5, CAT7, CAX1, CAX2, CAX3
